Relations of Homo sapiens FSTL4 in curated interaction databases, through Pathway Commons

FSTL4 interacts with ABHD12 (BioGRID) [PMID 33961781]; ARSK (BioGRID) [PMID 33961781]; BMP1 (BioGRID) [PMID 33961781]; CHID1 (BioGRID) [PMID 33961781]; CHPF2 (BioGRID) [PMID 33961781]; CUL3 (BioGRID) [PMID 35563538]; EIF2A (BioGRID) [PMID 33961781]; EOGT (BioGRID) [PMID 33961781]; ETV3 (BioGRID) [PMID 33961781]; FGFR3 (BioGRID) [PMID 33961781]; FOXRED2 (BioGRID) [PMID 33961781]; GALNS (BioGRID) [PMID 33961781]; GAS6 (BioGRID) [PMID 33961781]; HEXIM1 (BioGRID) [PMID 29845934]; HYAL2 (BioGRID) [PMID 33961781]; ISG15 (IntAct) [PMID 26259872]; KCMF1 (IntAct/BioGRID) [PMID 28514442, 33961781]; LAMB2 (BioGRID) [PMID 33961781]; LDLR (BioGRID) [PMID 33961781]; MAN2B2 (BioGRID) [PMID 33961781]; METRNL (BioGRID) [PMID 33961781]; MISP (BioGRID) [PMID 33961781]; NAGLU (BioGRID) [PMID 33961781]; OAF (BioGRID) [PMID 33961781]; PCSK6 (BioGRID) [PMID 33961781].
FSTL4 interacts with PCSK9 (BioGRID) [PMID 33961781]; PLAU (BioGRID) [PMID 33961781]; POGLUT1 (BioGRID) [PMID 33961781]; POTEE (BioGRID) [PMID 33961781]; RPL23 (IntAct/BioGRID) [PMID 28514442, 33961781]; SLCO1A2 (BioGRID) [PMID 33961781]; TGFB1 (BioGRID) [PMID 33961781]; TGOLN2 (BioGRID) [PMID 35696571]; UBR4 (IntAct/BioGRID) [PMID 28514442, 33961781]; UXS1 (BioGRID) [PMID 33961781].